Organism: Homo sapiens
Source: Harmonizome dataset CellMarker Gene-Cell Type Associations
Set type: cell type
Association: gene-cell type associations by data aggregation
Measurement: association by data aggregation

Genes (9):
- CD14 (CD14 molecule)
- CD1C (CD1c molecule)
- CD274 (CD274 molecule)
- CD68 (CD68 molecule)
- CD86 (CD86 molecule)
- FCGR3A (Fc gamma receptor IIIa)
- IL7R (interleukin 7 receptor)
- ITGA6 (integrin subunit alpha 6)
- THBD (thrombomodulin)

Gene list: Myeloid cell_Breast_Human
Myeloid cell cell from Breast tissue from Human (CL_0000763) (CellMarker)
